four-way junction helicase activity (GO:0009378)
Mus musculus, miEAA, GO Annotations indirect mature

microRNAs (12):
- mmu-miR-452-3p
- mmu-miR-466d-5p
- mmu-miR-466h-5p
- mmu-miR-466i-5p
- mmu-miR-466j
- mmu-miR-466k
- mmu-miR-466l-5p
- mmu-miR-466m-5p
- mmu-miR-466n-5p
- mmu-miR-5104
- mmu-miR-669m-5p
- mmu-miR-871-5p
